Disease: movement disease
Species: Mus musculus
Database: Alliance of Genome Resources disease annotations
Description: A brain disease that is characterized by a clinical syndrome of either hyperkinetic movement or hyperkinetic movement unrelated to weakness or spasticity.
Identifier: DOID:480
Synonyms: Dyskinesia Syndrome; dyskinesia syndromes; Etat Marbre; Movement Disorder; Movement Disorders; Movement Disorder Syndrome
Parent terms: is a central nervous system disease; is a brain disease
Child terms with annotated genes: guanidinoacetate methyltransferase deficiency (1); Parkinsonism (409); congenital mirror movement disorder (4); neurodevelopmental disorder with involuntary movements (1); choreatic disease (149); Stiff-Person syndrome (2); extrapyramidal and movement disease (8); Angelman syndrome (3); tic disorder (9); pantothenate kinase-associated neurodegeneration (7); multiple system atrophy (23); dystonia (66); progressive supranuclear palsy (8); Wilson disease (8); Dyskinesias (521)
Further genes annotated only to more specific terms: 876
Evidence codes: IEA electronic annotation; TAS traceable author statement

Associated genes (28):
- Gstp2 (glutathione S-transferase, pi 2): implicated via orthology, IEA based on GSTP1 (Hsa)
- Jund (jun D proto-oncogene, AP-1 transcription factor subunit): marker via orthology, IEA based on Jund (Rno)
- Nr4a1 (nuclear receptor subfamily 4, group A, member 1): implicated via orthology, IEA based on Nr4a1 (Rno)
- Prkar1b (protein kinase, cAMP dependent regulatory, type I beta): implicated via orthology, IEA based on Prkar1b (Rno)
- Polg (polymerase (DNA directed), gamma): implicated via orthology, IEA based on POLG (Hsa)
- Aspa (aspartoacylase): implicated via orthology, IEA based on Aspa (Rno)
- Efnb3 (ephrin B3): implicated, TAS (Efnb3<m1Btlr>)
- Htr1a (5-hydroxytryptamine (serotonin) receptor 1A): implicated via orthology, IEA based on Htr1a (Rno)
- Comt (catechol-O-methyltransferase): implicated via orthology, IEA based on Comt (Rno)
- Hcn1 (hyperpolarization activated cyclic nucleotide gated potassium channel 1): implicated via orthology, IEA based on Hcn1 (Rno)
- Drd2 (dopamine receptor D2): implicated via orthology, IEA based on DRD2 (Hsa)
- Htr1b (5-hydroxytryptamine (serotonin) receptor 1B): implicated via orthology, IEA based on Htr1b (Rno)
- Gstm2 (glutathione S-transferase, mu 2): implicated via orthology, IEA based on GSTM1 (Hsa)
- Penk (preproenkephalin): marker via orthology, IEA based on Penk (Rno)
- Ttpa (tocopherol (alpha) transfer protein): implicated via orthology, IEA based on TTPA (Hsa)
- Drd4 (dopamine receptor D4): implicated via orthology, IEA based on DRD4 (Hsa); IEA based on Drd4 (Rno)
- Gstm3 (glutathione S-transferase, mu 3): implicated via orthology, IEA based on GSTM1 (Hsa)
- Wars2 (tryptophanyl tRNA synthetase 2 (mitochondrial)): implicated via orthology, IEA based on MSW1 (Sce)
- Gstp3 (glutathione S-transferase pi 3): implicated via orthology, IEA based on GSTP1 (Hsa)
- Gstm6 (glutathione S-transferase, mu 6): implicated via orthology, IEA based on GSTM1 (Hsa)
- Cplx1 (complexin 1): implicated via orthology, IEA based on Cplx1 (Rno)
- mt-Atp6 (ATP synthase 6, mitochondrial): implicated via orthology, IEA based on MT-ATP6 (Hsa)
- Upb1 (ureidopropionase, beta): implicated via orthology, IEA based on UPB1 (Hsa)
- Atrn (attractin): implicated via orthology, IEA based on Atrn (Rno)
- Gstp1 (glutathione S-transferase, pi 1): implicated via orthology, IEA based on GSTP1 (Hsa)
- Pde10a (phosphodiesterase 10A): implicated via orthology, IEA based on PDE10A (Hsa)
- Gstm1 (glutathione S-transferase, mu 1): implicated via orthology, IEA based on GSTM1 (Hsa)
- Atp2b3 (ATPase, Ca++ transporting, plasma membrane 3): implicated via orthology, IEA based on Atp2b3 (Rno)
